Organism: Homo sapiens
Source: TISSUES (Jensen lab), knowledge channel; confidence from 1 to 5
Aspect: BrendaTissueOBO

Genes annotated directly: confidence 4, UniProtKB-RC (8):
- ACP5 (acid phosphatase 5, tartrate resistant)
- ATP6V0D1 (ATPase H+ transporting V0 subunit d1)
- ATP6V1C1 (ATPase H+ transporting V1 subunit C1)
- ATP6V1E1 (ATPase H+ transporting V1 subunit E1)
- CTSK (cathepsin K)
- IL36B (interleukin 36 beta)
- ITGB3 (integrin subunit beta 3)
- TCIRG1

Term: osteoclastoma cell
An osteolytic tumor cell affecting the metaphyses and epiphyses of long bones, composed of a stroma of spindle cells containing dispersed multinucleate giant cells, and usually being benign but sometimes malignant.
Identifier: BTO:0000969
Parent terms: is a bone cancer cell; is a myeloma cell
